Organism: Homo sapiens
Source: LncTarD

Positively regulated targets (1):
- GATA3-AS1 (GATA3 antisense RNA 1): Triple-negative breast cancer, transcriptional regulation;histone modification, cell proliferation(+);cell migration(+); PMID 32687248

Regulator (lncRNA or gene): CBP (opsin 1, long wave sensitive)
